Organism: Homo sapiens
Source: Enrichr library PFOCR Pathways 2023
Set type: genes read from a pathway figure of a published paper
Resource: https://pfocr.wikipathways.org/

Genes (9):
- LAMP1 (lysosome associated membrane protein 1)
- IRF3 (interferon regulatory factor 3)
- IFNA1 (interferon alpha 1)
- TLR7 (toll like receptor 7)
- TRAF6 (TNF receptor associated factor 6)
- MYD88 (MYD88 innate immune signal transduction adaptor)
- TAB1 (TGF-beta activated kinase 1 (MAP3K7) binding protein 1)
- EEA1 (early endosome antigen 1)
- TRAF3 (TNF receptor associated factor 3)

Set: PMC5595348 F11
Study: PMC5595348
